Intellectual disability-speech delay-dysmorphic features-T cell abnormalities syndrome
Homo sapiens, Orphanet rare diseases and associated genes

A rare genetic syndromic neurodevelopmental disorder characterized by intellectual disability, speech and motor delay, and distinctive craniofacial features. Immune involvement is common, though only some individuals develop immunodeficiency or autoimmunity. Additional features may include craniosynostosis, seizures, brain MRI abnormalities, and refractive errors.

Identifier: ORPHA:662829
Parent terms: is a Multiple congenital anomalies/dysmorphic syndrome-intellectual disability; is a Genetic multiple congenital anomalies/dysmorphic syndrome-intellectual disability; is a Hyper-IgE syndrome

Associated genes (1):
- BCL11B (BCL11 transcription factor B): disease-causing germline mutation(s), PMID:29985992
